microRNA set: Huntington Disease
Species: Homo sapiens
Database: miEAA, MNDR precursor

microRNAs (12):
hsa-mir-1184-1, hsa-mir-124-2, hsa-mir-124-3, hsa-mir-151a, hsa-mir-1972-1, hsa-mir-203a, hsa-mir-371a, hsa-mir-451a, hsa-mir-486-1, hsa-mir-509-1, hsa-mir-663a, hsa-mir-664a
